GO term: modified amino acid metabolic process
Species: Mus musculus
Database: Gene Ontology annotations
Description: The chemical reactions and pathways involving compounds derived from amino acids, organic acids containing one or more amino substituents.
Identifier: GO:0006575
Synonyms: amino acid derivative metabolic process; cellular amino acid derivative metabolic process; cellular amino acid derivative metabolism; cellular modified amino acid metabolic process; cellular modified amino acid metabolism; modified amino acid metabolism
Parent terms: is a metabolic process
Child terms with annotated genes: amino-acid betaine metabolic process (18); creatine metabolic process (3); phosphocreatine metabolic process (5); phosphatidylserine metabolic process (19); glutathione metabolic process (71); folic acid-containing compound metabolic process (26); pantothenate metabolic process (3); peptidyl-proline hydroxylation to 3-hydroxy-L-proline (1); peptidyl-proline hydroxylation to 4-hydroxy-L-proline (7); L-methionine cycle (10); S-methylmethionine metabolic process (2); modified amino acid catabolic process (31); modified amino acid biosynthetic process (46); thyroid hormone metabolic process (32)
Aspect: biological process
Evidence codes: IEA electronic annotation

Genes annotated directly (1):
- Ahcy (S-adenosylhomocysteine hydrolase): involved in, IEA

Further genes annotated to more specific terms (202):
Aaas, Aasdhppt, Abcc1, Abcc2, Abhd12, Abhd12b, Abhd16a, Abhd16b, Acadl, Acadm, Adi1, Ahcyl1, Ahcyl2, Aldh1l1, Aldh1l2, Aldh4a1, Aldh9a1, Apip, Arl6ip5, Atic, Bbox1, Bhmt, Bhmt2, Cga, Chac1,
Chac2, Ckb, Ckm, Ckmt1, Ckmt2, Cndp2, Cpq, Cpt1a, Cpt1b, Cpt1c, Cpt2, Crat, Crot, Crtap, Cryaa, Cryab, Crym, Cth, Ctns, Ctsb, Ctsk, Ctsl, Dhfr, Dio1, Dio2,
Dio3, Dmgdh, Dpep1, Duox1, Duox2, Egln2, Enoph1, Ero1a, Ero1b, Ethe1, Fabp1, Fkrp, Fmo1, Folh1, Folr1, Foxe1, Fpgs, Ftcd, G6pd2, G6pdx, Gamt, Gatm, Gch1, Gclc, Gclm,
Gcnt4, Ggact, Ggh, Ggt1, Ggt5, Ggt6, Ggt7, Glo1, Gnmt, Got2, Gpx1, Gsr, Gss, Gsta1, Gsta2, Gsta3, Gsta4, Gsta5, Gstk1, Gstm1, Gstm2, Gstm3, Gstm4, Gstm5, Gstm6,
Gstm7, Gsto1, Gsto2, Gstp1, Gstp2, Gstp3, Gstt1, Gstt2, Gstt3, Gstt4, Gstz1, Hagh, Hbb-b2, Hmgn5, Hoga1, Hpgds, Idh1, Iyd, Lipc, Lpcat3, Lpcat4, Mboat1, Mboat2, Med1, Mgst1,
Mgst2, Mmachc, Mri1, Mtap, Mthfd1, Mthfd1l, Mthfd2, Mthfd2l, Mthfr, Mthfs, Mthfsl, Mtr, Mtrr, Nat8, Ndp, Nfe2l1, Nit1, Nox1, Oplah, P4ha1, P4ha2, P4hb, Pank2, Pcyox1, Pcyox1l,
Pla2g10, Pla2g15, Pla2g2f, Pla2g3, Plscr1, Por, Prdx4, Prodh2, Ptdss1, Ptdss2, Rnf7, Sardh, Scly, Sephs1, Sephs2, Serinc1, Serinc2, Serinc5, Shmt1, Shmt2, Slc16a10, Slc16a2, Slc1a1, Slc1a2, Slc22a4,
Slc22a5, Slc25a45, Slc26a7, Slc46a1, Slc5a5, Slc7a11, Slco4a1, Snca, Sod1, Sod2, Sult1a1, Sult1b1, Sult2a1, Sult2a2, Sult2a3, Sult2a4, Sult2a5, Sult2a6, Sult2a7, Sult2a8, Tg, Tmlhe, Tpo, Txnrd3, Tyms,
Vnn1, Vnn3
